Organism: Homo sapiens
Source: Alliance of Genome Resources disease annotations
Evidence codes: IAGP association of genotype and phenotype; IEA electronic annotation

Associated genes (5):
- CRB1 (crumbs cell polarity complex component 1): implicated, IAGP PMID:23767994
- PDE6C (phosphodiesterase 6C): implicated, IAGP
- RIMS2 (regulating synaptic membrane exocytosis 2): implicated, IAGP
- GNAT2 (G protein subunit alpha transducin 2): implicated via orthology, IEA based on gnat2 (Dre)
- EYS (EGF-like photoreceptor maintenance factor): implicated via orthology, IEA based on eys (Dre)

Further genes annotated to more specific terms (22):
RAX2, ABCA4, POC1B, PITPNM3, RPGR, ADAM9, TTLL5, TLCD3B, GUCY2D, RAB28, CACNA1F, RLBP1, CRX, CDHR1, PROM1, UNC119, DRAM2, CNNM4, GUCA1A, SEMA4A, CFAP418, RPGRIP1

Disease: cone-rod dystrophy
A retinal degeneration that characterized by progressive deterioration of the cone and rod photoreceptor cells.
Identifier: DOID:0050572
Synonyms: cone-rod degeneration; cone rod degenerations; cone-rod dystrophies; cone-rod retinal dystrophies; cone rod retinal dystrophy; CORD
Parent terms: is a monogenic disease; is a fundus dystrophy; is a Hereditary Eye Diseases
Child terms with annotated genes: cone-rod dystrophy 14 (1); cone-rod dystrophy 21 (1); cone-rod dystrophy 22 (1); cone-rod dystrophy 24 (1); cone-rod dystrophy 2 (1); X-linked cone-rod dystrophy 3 (1); X-linked cone-rod dystrophy 1 (1); cone-rod dystrophy 5 (1); cone-rod dystrophy 6 (1); cone-rod dystrophy 3 (1); Newfoundland cone-rod dystrophy (1); cone-rod dystrophy 13 (1); cone-rod dystrophy 10 (1); cone-rod dystrophy 11 (1); cone-rod dystrophy 12 (1); cone-rod dystrophy 9 (1); cone-rod dystrophy 15 (1); cone-rod dystrophy 16 (1); cone-rod dystrophy 18 (1); cone-rod dystrophy 19 (1); cone-rod dystrophy 20 (1); Jalili syndrome (1)
